ZNF266 (zinc finger protein 266)
Homo sapiens, ChEA3 tissue library, retina

Content: genes co-expressed with the factor in samples of this tissue

Co-expressed genes (300):
ZNF558, RPAIN, MSL1, CASC3, OGT, LUC7L, ZNF711, LUC7L3, NCBP3, MBTD1, ZNF397, PARP6, DDX39B, DNMT3B, SRSF5, PAXBP1, STX16-NPEPL1, ARK2C, SLC7A3, SRSF6, THOC1, CARD8, OSGEP, YPEL1, TMEM121B,
MTMR4, ZMAT1, CEP95, DPY19L3, IPO5P1, ZNF182, ZNF738, ZNF532, ZIC3, TMSB15A, NOVA2, GOLGA6L9, NXF4, RGL4, PNN, TARDBP, WSB1, SETD6, ARMCX4, CDK5RAP3, ZNF133, RBMX, HNRNPA1, RIBC2, NXF2B,
MKS1, SETD5, GPR173, H1-0, PBX2, POGZ, USP43, SMARCE1, ZNF559, ZNF551, PLCG1, MEX3A, RAB2B, CELF1, SEZ6L, TRA2A, ATAT1, NUDT11, HMGB3, ZNF337, ZNF550, RBM25, ZKSCAN2, DNAAF9, KIAA0753,
SS18L1, ZNF778, TMSB15B, RBM39, DDX17, MAT2A, INTS6L, TEX14BP, ZNF528, NINL, RRP7BP, WASH5P, FNBP1L, ZCCHC18, DCAF7, WDR19, RTL5, VANGL2, HNRNPA3, PABPN1, ZNF232, ADNP, HNRNPA2B1, BRD7, NCAN,
HMGN2P15, MTCL2, ZNF45, CBX1, ZNF137P, TEKT1, CBLN2, PCDH19, STMN1, TTLL9, ZNF154, BNIP3P9, LDLRAD3, CENPV, TP53BP1, SPIN3, CD24, ACIN1, ZNF83, ZNF146, MTCYBP21, CH17-258A22.4, PAFAH1B1, ZNF211, DACH2,
NASP, PHC1, CBFA2T2, ZNF235, RBM5, RP5-981L23.2, CPSF7, KIAA0408, NREP, FNBP4, CLK1, OLIG2, SEPTIN3, ARGLU1, ABCD4, CACNG4, UBTD2, ZC4H2, SRRM2, SMAD4, NPIPP1, ERVK3-1, SRSF11, FUS, ILF3,
KLHL14, METTL16, LPAR2, RBM6, JADE3, DMTF1, ZNF781, ZNF833P, WDR48, ZNF776, POLG2, DDX5, RIMKLB, MTND6P21, RAB11FIP1P1, ZCCHC12, CTPS2, ZNF846, ZSCAN9, MUM1, RBM17, RP11-242D8.2, RSRC2, GDPD2, RPL22,
IST1, H2BW2, TGIF2, ZNF334, DCAF5, HNRNPH3, ZNF682, GTF2IP1, HNRNPDL, DYNC1LI2, DLG3, ZNF664, LRRC37B, CDK3, INSM1, RRN3P1, ZIK1, NPIPA1, PARP2, LYSMD4, POU2F2, MEAF6, ZNF320, CDH20, CASP2,
GABPB1, ZNF227, NALF2, GOLGA6L4, RP4-669P10.19, DRP2, ZNF610, RP11-420K14.3, WASF1, RBM4B, TRO, SBK1, TCP11X2, SHD, PI4KAP1, GOLGA2P7, TSTD2, RND2, CHRNB4, NPR2, CTD-2542C24.3, ELP2, ZNF300, UBXN2B, PRPF39,
HNRNPK, NSUN5P1, MMD, RP11-437B10.1, SYNRG, LMBR1L, CASK, PNISR, LIG3, SMARCD1, EZH2, ZNF251, MAGEE2, CENPVL1, RP11-141O19.1, ZNF160, RPS3A, NAA40, KLF13, TM2D3, VASH2, METTL17, ZNF627, IGF2BP1, SUPT20H,
LOC102724594, ZNF343, ZNF22, UPF3A, WDR82, RP11-242D8.3, RBM41, HIP1, ZNF559-ZNF177, ZIC2, RNF24, RP11-182J1.14, DCX, ZNF224, CCDC93, SPIN4, AC240274.1, ST8SIA2, FBXO11, SETD4, DCTN4, SMIM17, NPIPA7, AHSA2P, SUGP2,
RP11-266L9.6, ZNF417, DRICH1, ZFP90, NBPF12, DCTN5, KHNYN, ADAMTS18, CYP2D6, EIF4G2, RBM8A, CTD-2224J9.8, PRPF38B, SAFB, USP4, DYNC1I2, TMEM35A, SRSF1, CPXM1, SLC25A36, UBXN7, CBFA2T3, NXF1, LUC7L2, H3-3A
